Transcription factor: DBX2 (developing brain homeobox 2)
Species: Homo sapiens
Database: ChEA3 tissue library, colon
Content: genes co-expressed with the factor in samples of this tissue

Co-expressed genes (300):
OTP, DBX1, NEUROG1, POU3F4, INA, IGDCC3, NCAN, HOXB1, NEUROD4, PPP1R17, CRABP1, SLIT1, SPSB4, SLITRK2, LRRN1, RHBDL3, DPYSL5, LAMP5, GRIA2, CRMP1, RCOR2, CCDC184, FAM181A, STMN2, CHRNA4,
GDAP1L1, APC2, NNAT, CAMKV, CFC1, NSG2, GPC2, P2RX3, ADGRA1, CTNND2, DPYSL4, IGFBPL1, CDH20, CNTN2, TMEM151B, FNDC5, KIF5C, NHLH1, GNG3, BSN, SCRT2, MAP6, NCAM1, ELAVL3, SCRT1,
KIF5A, PLPPR3, NKAIN1, SYT2, ASTN1, SEMA5B, DNER, PHF21B, PCDH8, DLL3, SALL2, CELF3, SORCS3, CELSR2, VANGL2, SEPTIN3, PCBP4, PAX6, PRSS3P2, DCX, RFX4, FABP7, ST8SIA2, STMN4, FGFBP3,
SOX3, BTBD17, ATP1A3, DCC, TAGLN3, KIF1A, TMEM196, CACNG7, ELAVL4, WNT7A, GAP43, MAP2, TUBB2B, HES5, CRB2, DRD2, TMEM132B, APLP1, PIANP, NKAIN4, MEX3A, ARK2C, MSI1, RGS8, TTYH1,
EFNB3, NACAD, GREB1, NEUROG2, PTPRZ1, MAGEL2, MGAT5B, ACTL6B, TRAPPC13P1, IGLON5, NEFL, TUBA1A, NPPB, SDK2, GDF3, POU3F3, SBK1, HRH3, VSTM2L, RAB6B, MYT1, SLC6A5, FAM131B, SYT4, LRRC4B,
BEX1, RGMA, LHX5, C6orf118, TAFA5, ZNF423, SLC32A1, FBLL1, IRX1, CNTFR, ENO2, RP11-216N14.5, MLLT11, MEGF10, FIMP1, UNCX, TLCD3B, SLC17A6, SRRM4, NES, MAGED4B, TMSB15A, ECEL1, KCNC1, PNMA8A,
RAB3C, RND2, RP3-403A15.5, IRX3, NREP, SLC1A2, ARNT2, CFC1B, EFS, SYT11, PRR36, SOX1, PDZD4, POU3F2, SEZ6L2, SNAP25, MSANTD3-TMEFF1, ARHGAP33, BRSK1, LINGO1, CACNG4, SALL1, HES3, CDH4, SLITRK1,
KLHDC8A, ST8SIA3, STOX2, SV2A, HILPDA, MAPK8IP2, CERS1, PAX7, SOX2, ASIC4, XKR7, GPR173, RP11-344E13.1, FAM219A, ROBO3, NHLH2, CADM4, WNT7B, CRYGC, SHISA7, MEIS3, ZBTB12, GPR50, FGF11, PTPN5,
CSPG5, PNMA2, ADD2, PPFIA4, CRYGFP, NTN1, LIN28B, FEZ1, WASF3, SCUBE2, HOXC10, PRSS1, PAK5, DLG4, DISP3, CNIH2, CLDN18, TUBB3, NEFM, PAX3, C14orf132, ELAVL2, CRTAC1, NUDT10, LLGL1,
MAGED4, KIF3C, LRRC55, GRIA1, CENPVL1, RP11-141O19.1, CTNNA2, RIMS3, PTPRS, OLIG3, LBX1, IGFBP2, NEUROG3, HS6ST1, TUBB4A, BRSK2, PTF1A, EPHB1, VSTM2B, OBSL1, ZIC4, GAREM2, SRGAP3, NAP1L3, GAL3ST3,
DNAJB5, TMEFF1, LHX3, PCDHB2, CCDC140, ATCAY, UBE2QL1, GPM6B, EBF3, MRPL9P1, SLC6A8, AC104131.1, GRM2, CRYGEP, CRYGD, GAD2, SLC7A3, ADCYAP1R1, B4GALNT4, PLEKHG4B, SLC35F1, NYAP1, MACROH2A2, MAGED1, PKIA,
PALM, NMNAT2, CDK5R1, KIF21B, CDKN1C, NRXN2, CELSR3, PLP1, ZMYM3, VXN, INSM1, MTCL3, SOX11, CARMIL3, ZNF536, ANKRD6, L1CAM, TMEM132E, PNMA6A, DPYSL3, PPM1E, AFF2, PRMT8, NDNF, KCNQ2
